# LXF-289

Organism: Homo sapiens
Source: Harmonizome dataset Sanger Dependency Map Cancer Cell Line Proteomics
Set type: cell line
Association: gene-cell line associations by differential expression of genes across cell lines
Measurement: protein expression by mass spectrometry

cell line derived from Non-Small Cell Lung Carcinoma Tumour (Cell Model Passports, SIDM00339)

Higher abundance (99):
ACTBL2 ACTN2 ACTN4 ANAPC16 ANKLE2 ANLN AP1G1 ASPH ATP6V0A2 AXL BOD1L1 BRAT1 CACNA2D1 CAMSAP2 CCNB1 CEP41 COMMD4 COMMD6 COQ5 COQ7 CRYBG3 CUTC DAGLB EEFSEC EPB41L2
ERAL1 EXOC8 EZR FKBP15 G6PD GCLM GFER GLS HMOX1 HNRNPUL1 IRS4 KMT2D KPNA2 LMNB2 LSM14A MACF1 MALT1 MAP3K7 ME3 MEA1 MRPS10 MTR MZT1 NAMPT NGRN
NLN NUFIP2 NUMBL OTULIN PALLD PAWR PDLIM4 PDLIM7 PLGRKT POLE3 POLR3B PPIF PPME1 PTGR1 QSOX2 RAC1 RALA RANBP9 REXO2 RFK RRP7A SHB SLC3A2 SLC7A5 STX18
STXBP4 TATDN1 TJP1 TKT TMA7 TMEM165 TMEM201 TOMM40 TOMM6 TPM4 TRIP10 TRIP12 TSC22D3 TSEN34 TTC3 TUBA1C TXNRD1 UAP1 UBQLN4 UGDH UTP15 VCL VPS28 ZKSCAN2

Lower abundance (98):
- AAGAB (alpha and gamma adaptin binding protein)
- ADGB (androglobin)
- APOO (apolipoprotein O)
- ASF1B (anti-silencing function 1B histone chaperone)
- ATP2A1 (ATPase sarcoplasmic/endoplasmic reticulum Ca2+ transporting 1)
- ATP6V1F (ATPase H+ transporting V1 subunit F)
- C1orf35 (chromosome 1 open reading frame 35)
- CACNA1F (calcium voltage-gated channel subunit alpha1 F)
- CCDC85C (coiled-coil domain containing 85C)
- CDK4 (cyclin dependent kinase 4)
- COL19A1 (collagen type XIX alpha 1 chain)
- CRELD1 (CRELD disulfide isomerase 1)
- CXorf38 (chromosome X open reading frame 38)
- DERA (deoxyribose-phosphate aldolase)
- DNAH5 (dynein axonemal heavy chain 5)
- DPP9 (dipeptidyl peptidase 9)
- DYNC2H1 (dynein cytoplasmic 2 heavy chain 1)
- EEPD1 (endonuclease/exonuclease/phosphatase family domain containing 1)
- ERN2 (endoplasmic reticulum to nucleus signaling 2)
- ESRRB (estrogen related receptor beta)
- ETV6 (ETS variant transcription factor 6)
- FGF11 (fibroblast growth factor 11)
- FLYWCH2 (FLYWCH family member 2)
- FREM3 (FRAS1 related extracellular matrix 3)
- GFPT2 (glutamine--fructose-6-phosphate transaminase 2)
- GM2A (ganglioside GM2 activator)
- GNG5 (G protein subunit gamma 5)
- GPATCH8 (G-patch domain containing 8)
- GRPEL2 (GrpE like 2, mitochondrial)
- GULP1 (GULP PTB domain containing engulfment adaptor 1)
- HADH (hydroxyacyl-CoA dehydrogenase)
- HOMER3 (homer scaffold protein 3)
- HP1BP3 (heterochromatin protein 1 binding protein 3)
- IGSF8 (immunoglobulin superfamily member 8)
- IRF2BP1 (interferon regulatory factor 2 binding protein 1)
- IRF3 (interferon regulatory factor 3)
- ISOC2 (isochorismatase domain containing 2)
- KEAP1 (kelch like ECH associated protein 1)
- LIMD1 (LIM domain containing 1)
- LOC100129636
- LOC101060177
- LSS (lanosterol synthase)
- MBLAC2 (metallo-beta-lactamase domain containing 2)
- MED18 (mediator complex subunit 18)
- MED25 (mediator complex subunit 25)
- MED6 (mediator complex subunit 6)
- MEMO1 (mediator of cell motility 1)
- MICALL1 (MICAL like 1)
- MIR3910-2 (microRNA 3910-2)
- MPLKIP (M-phase specific PLK1 interacting protein)
- MSI2 (musashi RNA binding protein 2)
- MTNAP1 (mitochondrial nucleoid associated protein 1)
- MYO15A (myosin XVA)
- NAALAD2 (N-acetylated alpha-linked acidic dipeptidase 2)
- NAF1 (nuclear assembly factor 1 ribonucleoprotein)
- NFXL1 (nuclear transcription factor, X-box binding like 1)
- NGLY1 (N-glycanase 1)
- NOL9 (nucleolar protein 9)
- NSL1 (NSL1 component of MIS12 kinetochore complex)
- PHF23 (PHD finger protein 23)
- PHKA2 (phosphorylase kinase regulatory subunit alpha 2)
- PHYKPL (5-phosphohydroxy-L-lysine phospho-lyase)
- PIGT (phosphatidylinositol glycan anchor biosynthesis class T)
- PLCH1 (phospholipase C eta 1)
- POFUT1 (protein O-fucosyltransferase 1)
- POLR2K (RNA polymerase II, I and III subunit K)
- RAB12 (RAB12, member RAS oncogene family)
- RAB31 (RAB31, member RAS oncogene family)
- RAB9A (RAB9A, member RAS oncogene family)
- RCN2 (reticulocalbin 2)
- RP2 (RP2 activator of ARL3 GTPase)
- RPP38 (ribonuclease P/MRP subunit p38)
- RPS6KA4 (ribosomal protein S6 kinase A4)
- RYR1 (ryanodine receptor 1)
- SCAF4 (SR-related CTD associated factor 4)
- SGPP1 (sphingosine-1-phosphate phosphatase 1)
- SP1 (Sp1 transcription factor)
- SPEN (spen family transcriptional repressor)
- SRA1 (steroid receptor RNA activator 1)
- SS18L2 (SS18 like 2)
- SSNA1 (SS nuclear autoantigen 1)
- SUDS3 (SIN3A corepressor complex component SDS3)
- TCHHL1 (trichohyalin like 1)
- TCN1 (transcobalamin 1)
- TDP2 (tyrosyl-DNA phosphodiesterase 2)
- TGM3 (transglutaminase 3)
- TMED8 (transmembrane p24 trafficking protein family member 8)
- TNFRSF10D (TNF receptor superfamily member 10d)
- TOX4 (TOX high mobility group box family member 4)
- TRMT6 (tRNA methyltransferase 6 non-catalytic subunit)
- TRRAP (transformation/transcription domain associated protein)
- TYMS (thymidylate synthetase)
- UQCR11 (ubiquinol-cytochrome c reductase, complex III subunit XI)
- VAMP8 (vesicle associated membrane protein 8)
- VEZF1 (vascular endothelial zinc finger 1)
- VPS11 (VPS11 core subunit of CORVET and HOPS complexes)
- YTHDC1 (YTH N6-methyladenosine RNA binding protein C1)
- YY1 (YY1 transcription factor)

Link: https://cellmodelpassports.sanger.ac.uk/passports/SIDM00339
